# muscle cell development

Organism: Macaca mulatta
Source: Gene Ontology annotations
Aspect: biological process
Evidence codes: IBA biological aspect of ancestor; IEA electronic annotation

The process whose specific outcome is the progression of a muscle cell over time, from its formation to the mature structure. Muscle cell development does not include the steps involved in committing an unspecified cell to the muscle cell fate.

Genes annotated directly: involved in, IEA (4):
MEF2A, KDM1A, MEGF10, CHRNB1

Genes annotated directly: involved in, IBA (9):
ACTN1, ACTN2, ACTN3, ACTN4, DAG1, DMD, SCUBE1, SCUBE2, SCUBE3

Further genes annotated to more specific terms (85):
TNNT3, ENG, CASQ1, DYSF, MYOZ1, F7GPG9, TMOD2, MYBPH, MYBPC1, MYORG, TNNT1, BMPR1A, TNNT2, FLNC, LMOD3, COL6A1, MYOZ2, ACTA1, A0A5F8AMX2, TMOD1, NEURL2, PDGFRA, TBX3, MYBPC2, KRT19,
MAML1, SYNPO2, KLHL41, FHOD3, BMP10, MYOD1, WDR1, FLII, IGSF22, MYH11, ISL1, NRAP, CSRP3, EFEMP2, TTN, ITGB1, EDNRA, CXADR, LRRC10, LMOD1, PDGFRB, HEY2, MYL9, MYOM2, TBX18,
TMOD4, CFLAR, RYR1, PLEC, TBX5, RAMP2, MYPN, PPP3CB, PGM5, CSRP2, TMOD3, MYOM1, MYOM3, KLHL40, NDST1, CNTNAP1, MYOZ3, SHOX2, ALPK2, HES1, BIN1, SYNPO2L, NEBL, NKX2-6, TMEM182,
NOTCH1, ASB2, SIX4, LMOD2, MYOF, MYBPC3, IGF1, PROX1, CASQ2, PRICKLE1

Identifier: GO:0055001
Synonyms: muscle fiber development; muscle fibre development; myofiber development; myofibre development
Parent terms: is a cell development; part of muscle cell differentiation
Child terms with annotated genes: T-tubule organization (3); striated muscle cell development (78); vascular associated smooth muscle cell development (7)
